oocyte microtubule cytoskeleton organization (GO:0016325)
Drosophila melanogaster, FlyEnrichr library GO Biological Process GeneRIF Predicted zscore

Set type: genes predicted for the term from their co-expression with genes already linked to it

Genes (63):
Afti, Nup98-96, Ptp69D, Nup153, kis, asp, mask, Klp67A, hyd, fwd, bel, Slik, mus101, sstn, Mgtor, Pi3K68D, skd, Wnk, Ube3a, Nedd4, Sec16, hang, Bruce, ADD1, Gem3,
Pen, ana1, Ranbp21, cnn, Rme-8, Topors, Smurf, Blm, Acf, JIL-1, Fancm, Girdin, Nup358, Klp10A, gish, rig, lilli, mud, Dis3l2, Fs(2)Ket, nej, chif, rictor, rno, cup,
Vps8, Rtf1, Usp7, msl-1, Chd1, Bub1, PDZ-GEF, snama, poe, Cenp-C, east, E(bx), cmet
